# mitochondrial respiratory chain complex assembly

Organism: Sus scrofa
Source: Gene Ontology annotations
Aspect: biological process
Evidence codes: IEA electronic annotation

The aggregation, arrangement and bonding together of a set of components to form a mitochondrial respiratory chain complex or between respiratory chain complexes to form high-order structures.

Genes annotated directly (1):
- CHCHD4 (coiled-coil-helix-coiled-coil-helix domain containing 4): involved in, IEA

Further genes annotated to more specific terms (81):
A0A8W4F7Y6, A0A8W4FAC6, A0A8W4FKA9, ACAD9, ATP23, ATP5F1D, ATPAF2, BCS1L, CEP89, CMC1, COA3, COA4, COA7, COA8, COX11, COX14, COX16, COX17, COX18, COX19, COX20, COX7A1, DMAC1, DMAC2, FASTKD3,
FMC1, FOXRED1, HIGD1A, HIGD1B, HIGD1C, HIGD2A, LYRM2, LYRM7, MTLN, ND1, ND2, ND4, ND5, ND6, NDUFA6, NDUFAF1, NDUFAF2, NDUFAF3, NDUFAF4, NDUFAF5, NDUFAF6, NDUFAF7, NDUFAF8, NDUFS3, NDUFS4,
NDUFS5, NUBPL, OCIAD2, OXA1L, PET100, RAB5IF, SCO1, SCO2, SDHAF1, SDHAF2, SDHAF3, SDHAF4, SLC25A33, SMIM20, STMP1, SURF1, TIMM21, TIMMDC1, TMEM126A, TMEM126B, TMEM186, TMEM223, TMEM242, TMEM70, TTC19,
UQCC2, UQCC3, UQCC4, UQCC5, UQCC6, UQCRFS1

Identifier: GO:0033108
Parent terms: is a protein-containing complex assembly; part of mitochondrion organization
Child terms with annotated genes: mitochondrial respiratory chain complex I assembly (32); mitochondrial proton-transporting ATP synthase complex assembly (7); mitochondrial respiratory chain complex IV assembly (26); mitochondrial respiratory chain complex III assembly (10); mitochondrial respiratory chain complex II assembly (5); mitochondrial respirasome assembly (8)
